Organism: Homo sapiens
Source: Harmonizome dataset GO Molecular Function Annotations 2025
Set type: molecular function
Association: gene-molecular function associations from curated gene annotations
Measurement: association by literature curation

Genes (19):
- BCL2L2 (BCL2 like 2)
- CDKN2A (cyclin dependent kinase inhibitor 2A)
- CLTC (clathrin heavy chain)
- DFFB (DNA fragmentation factor subunit beta)
- FKBP8 (FKBP prolyl isomerase 8)
- FYN (FYN proto-oncogene, Src family tyrosine kinase)
- GAPDH (glyceraldehyde-3-phosphate dehydrogenase)
- HSP90AA1 (heat shock protein 90 alpha family class A member 1)
- HSP90AB1 (heat shock protein 90 alpha family class B member 1)
- HSPA1A (heat shock protein family A (Hsp70) member 1A)
- KCNA1 (potassium voltage-gated channel subfamily A member 1)
- MDM2 (MDM2 proto-oncogene)
- NCOA3 (nuclear receptor coactivator 3)
- NUMA1 (nuclear mitotic apparatus protein 1)
- PPIL1 (peptidylprolyl isomerase like 1)
- RB1 (RB transcriptional corepressor 1)
- SMAD2 (SMAD family member 2)
- TEAD2 (TEA domain transcription factor 2)
- TP53 (tumor protein p53)

Gene list: disordered domain specific binding
Link: http://amigo.geneontology.org/amigo/term/GO:0097718
